Organism: Homo sapiens
Source: Harmonizome dataset COMPARTMENTS Curated Protein Localization Evidence Scores
Set type: cellular component
Association: protein-cellular component associations by integrating evidence from manual literature curation
Measurement: association by literature curation

Genes (39):
SUPV3L1, DNAJA3, ATAD3A, DHX30, UQCC2, GRSF1, TFAM, SHMT2, CLPX, TWNK, DNA2, TEFM, HADHB, HADHA, LRRC59, TUFM, POLG2, SLC25A5, TOP1MT, SSBP1, VDAC1, HSPA9, VDAC2, LRPPRC, TFB1M,
MTERF1, LONP1, ACADVL, POLG, DBT, CPS1, POLRMT, DDX28, TFB2M, ATP5F1B, TRMT10C, MTERF2, MPG, SOD2

Set: mitochondrial nucleoid
The region of a mitochondrion to which the DNA is confined. (Gene Ontology, GO_0042645)
